Organism: Bos taurus
Source: Gene Ontology annotations
Aspect: biological process
Evidence codes: IBA biological aspect of ancestor; IEA electronic annotation; ISS sequence or structural similarity

Genes annotated directly (5):
- MICALL1 (MICAL like 1): involved in, ISS
- ARF6 (ADP ribosylation factor 6): involved in, IEA
- RCSD1 (RCSD domain containing 1): involved in, IBA
- WASHC2C (WASH complex subunit 2C): involved in, IBA
- VPS35 (VPS35 retromer complex component): involved in, ISS; IEA

Further genes annotated to more specific terms (1):
ARL8B

GO term: protein localization to endosome
A process in which a protein is transported to, or maintained in, a location within an endosome.
Identifier: GO:0036010
Synonyms: protein localisation in endosome; protein localization in endosome
Parent terms: is a protein localization to organelle
Child terms with annotated genes: protein localization to early endosome (1)
